Organism: Candida tropicalis MYA-3404
Source: Gene Ontology annotations
Aspect: biological process
Evidence codes: IEA electronic annotation

Genes annotated directly (2):
- PBS2 (mitogen-activated protein kinase kinase): acts upstream of or within, IEA
- SSK2 (mitogen-activated protein kinase kinase kinase): acts upstream of or within, IEA

Further genes annotated to more specific terms (2):
SKO1, HOG1

GO term: stress-activated protein kinase signaling cascade
The series of molecular signals in which a stress-activated protein kinase (SAPK) cascade relays a signal.
Identifier: GO:0031098
Synonyms: SAPK signaling pathway; SAPK signalling pathway; stress-activated protein kinase signaling pathway; stress-activated protein kinase signalling pathway
Parent terms: is a cellular response to stress; is a intracellular signal transduction
Child terms with annotated genes: stress-activated MAPK cascade (2)
